Relations of Homo sapiens GPX2 in curated interaction databases, through Pathway Commons

GPX2 interacts with HNF1A (BIND) [PMID 14988562]; HNF4A (BIND) [PMID 14988562]; MYC (IntAct/BioGRID) [PMID 21988832]; PSMB2 (IntAct/BioGRID) [PMID 21988832]; TP53 (BioGRID) [PMID 21988832].